Organism: Homo sapiens
Source: Enrichr library Orphanet Augmented 2021
Set type: genes associated with a disease
Resource: http://www.orphadata.org/

Genes (133):
- NOVA1 (NOVA alternative splicing regulator 1)
- CERS1 (ceramide synthase 1)
- GRIA2 (glutamate ionotropic receptor AMPA type subunit 2)
- SULT4A1 (sulfotransferase family 4A member 1)
- SCRT1 (scratch family transcriptional repressor 1)
- DNM1 (dynamin 1)
- BRSK1 (BR serine/threonine kinase 1)
- ST8SIA3 (ST8 alpha-N-acetyl-neuraminide alpha-2,8-sialyltransferase 3)
- TAOK1 (TAO kinase 1)
- CSRNP3 (cysteine and serine rich nuclear protein 3)
- LONRF2 (LON peptidase N-terminal domain and ring finger 2)
- SNAP91 (synaptosome associated protein 91)
- SNAP25 (synaptosome associated protein 25)
- CACNG7 (calcium voltage-gated channel auxiliary subunit gamma 7)
- STXBP5L (syntaxin binding protein 5L)
- ATCAY (ATCAY kinesin light chain interacting caytaxin)
- EFR3B (EFR3 homolog B)
- PPP3CA (protein phosphatase 3 catalytic subunit alpha)
- SNCB (synuclein beta)
- MAP2 (microtubule associated protein 2)
- KIF5A (kinesin family member 5A)
- KCNQ5 (potassium voltage-gated channel subfamily Q member 5)
- CNTN2 (contactin 2)
- GRM5 (glutamate metabotropic receptor 5)
- SCN8A (sodium voltage-gated channel alpha subunit 8)
- SYNGAP1 (synaptic Ras GTPase activating protein 1)
- KCNQ2 (potassium voltage-gated channel subfamily Q member 2)
- STXBP1 (syntaxin binding protein 1)
- ERC2 (ELKS/RAB6-interacting/CAST family member 2)
- LRRTM3 (leucine rich repeat transmembrane neuronal 3)
- NSG2 (neuronal vesicle trafficking associated 2)
- GDAP1L1 (ganglioside induced differentiation associated protein 1 like 1)
- OPCML (opioid binding protein/cell adhesion molecule like)
- UNC13A (unc-13 homolog A)
- NXPH1 (neurexophilin 1)
- ATP2B3 (ATPase plasma membrane Ca2+ transporting 3)
- EPB41L1 (erythrocyte membrane protein band 4.1 like 1)
- MBD5 (methyl-CpG binding domain protein 5)
- NBEA (neurobeachin)
- SCN2A (sodium voltage-gated channel alpha subunit 2)
- CAMK2A (calcium/calmodulin dependent protein kinase II alpha)
- PPFIA2 (PPFI scaffold protein A2)
- CAMK2B (calcium/calmodulin dependent protein kinase II beta)
- MYT1L (myelin transcription factor 1 like)
- GAP43 (growth associated protein 43)
- ABI2 (abl interactor 2)
- SLC12A5 (solute carrier family 12 member 5)
- ADCY1 (adenylate cyclase 1)
- SEPTIN3 (septin 3)
- GABRG2 (gamma-aminobutyric acid type A receptor subunit gamma2)
- APLP1 (amyloid beta precursor like protein 1)
- CSNK2B (casein kinase 2 beta)
- KIF1A (kinesin family member 1A)
- C11orf87 (chromosome 11 open reading frame 87)
- TMEM59L (transmembrane protein 59 like)
- MAP1B (microtubule associated protein 1B)
- STMN4 (stathmin 4)
- PSD2 (pleckstrin and Sec7 domain containing 2)
- KIF1B (kinesin family member 1B)
- ATRNL1 (attractin like 1)
- KCNJ9 (potassium inwardly rectifying channel subfamily J member 9)
- CHD5 (chromodomain helicase DNA binding protein 5)
- MAGI2 (membrane associated guanylate kinase, WW and PDZ domain containing 2)
- PEX5L (peroxisomal biogenesis factor 5 like)
- SLC8A2 (solute carrier family 8 member A2)
- HIVEP2 (HIVEP zinc finger 2)
- ADGRA1 (adhesion G protein-coupled receptor A1)
- CDK5R2 (cyclin dependent kinase 5 regulatory subunit 2)
- SLITRK1 (SLIT and NTRK like family member 1)
- TCF4 (transcription factor 4)
- ANK2 (ankyrin 2)
- DEAF1 (DEAF1 transcription factor)
- JPH3 (junctophilin 3)
- NCAN (neurocan)
- PREPL (prolyl endopeptidase like)
- ARNT2 (aryl hydrocarbon receptor nuclear translocator 2)
- DCLK1 (doublecortin like kinase 1)
- CDR1 (cerebellar degeneration related 1)
- TTLL7 (tubulin tyrosine ligase like 7)
- UNC79 (unc-79 subunit of NALCN channel complex)
- GAD2 (glutamate decarboxylase 2)
- KIRREL3 (kirre like nephrin family adhesion molecule 3)
- TRPM3 (transient receptor potential cation channel subfamily M member 3)
- APC (APC regulator of Wnt signaling pathway)
- KLC1 (kinesin light chain 1)
- CASKIN1 (CASK interacting protein 1)
- ASH1L (ASH1 like histone lysine methyltransferase)
- CIC (capicua transcriptional repressor)
- ZMYND11 (zinc finger MYND-type containing 11)
- CDH15 (cadherin 15)
- TTC3 (tetratricopeptide repeat domain 3)
- MAPT (microtubule associated protein tau)
- DOCK8 (dedicator of cytokinesis 8)
- SYT1 (synaptotagmin 1)
- ZDHHC22 (zDHHC palmitoyltransferase 22)
- ASTN1 (astrotactin 1)
- AMER2 (APC membrane recruitment protein 2)
- SET (SET nuclear proto-oncogene)
- CLTC (clathrin heavy chain)
- RUFY3 (RUN and FYVE domain containing 3)
- CACNA1B (calcium voltage-gated channel subunit alpha1 B)
- TMEM179 (transmembrane protein 179)
- ELAVL3 (ELAV like RNA binding protein 3)
- SYNPR (synaptoporin)
- ACTL6B (actin like 6B)
- BRSK2 (BR serine/threonine kinase 2)
- CUX1 (cut like homeobox 1)
- CELF3 (CUGBP Elav-like family member 3)
- PCDHGC4 (protocadherin gamma subfamily C, 4)
- MED12L (mediator complex subunit 12L)
- GRIN1 (glutamate ionotropic receptor NMDA type subunit 1)
- CLASP2 (cytoplasmic linker associated protein 2)
- NDRG4 (NDRG family member 4)
- GRIN2B (glutamate ionotropic receptor NMDA type subunit 2B)
- CACNG2 (calcium voltage-gated channel auxiliary subunit gamma 2)
- SYT4 (synaptotagmin 4)
- KCNC1 (potassium voltage-gated channel subfamily C member 1)
- EEF1A2 (eukaryotic translation elongation factor 1 alpha 2)
- DYNC1H1 (dynein cytoplasmic 1 heavy chain 1)
- FAXC (failed axon connections homolog, metaxin like GST domain containing)
- CELF5 (CUGBP Elav-like family member 5)
- DLG2 (discs large MAGUK scaffold protein 2)
- MMD2 (monocyte to macrophage differentiation associated 2)
- FUT9 (fucosyltransferase 9)
- TMEM151B (transmembrane protein 151B)
- RAB11A (RAB11A, member RAS oncogene family)
- KDM5B (lysine demethylase 5B)
- RBFOX1 (RNA binding fox-1 homolog 1)
- CLVS2 (clavesin 2)
- SCN3B (sodium voltage-gated channel beta subunit 3)
- CHAMP1 (chromosome alignment maintaining phosphoprotein 1)
- HPCA (hippocalcin)
- BSN (bassoon presynaptic cytomatrix protein)

Gene list: Autosomal dominant non-syndromic intellectual disability ORPHA:178469
